Organism: Homo sapiens
Source: Enrichr library Rummagene signatures
Set type: gene sets mined from supplementary tables of open-access papers
Resource: https://rummagene.com/

Labelled up (1168):
MYADM DBT MYO18A NECAP2 CRIP1 RNH1 FKBP3 SP100 CA5B RIN3 UBLCP1 ITGB7 UBE2N TECPR1 VTA1 RNPEP SRP9 COX6B1 H1-0 CASP1 MGST3 APOBEC3G ACAD8 SMTN LMO7
MPP1 SERPINB4 CIAO3 CTSZ PML ANP32CP BAG3 LIMD2 ATG5 SYNE1 LSM5 STAMBP CRBN UBA2 BORCS6 XPA CCDC91 LSP1 NIBAN1 IKBKE PDP1 NT5C2 PPOX TAF9 RGS19
EDRF1 ASPSCR1 NDRG1 TPP1 ABLIM1 ERBIN KIFC1 CTSC ATOX1 SGTB GRAP CYFIP2 DCUN1D1 TKT ITM2A GALK1 CDC42SE2 AK5 DCPH1 TLE5 TRAF3IP3 TRAPPC9 ARHGEF6 CNOT6L HACD4
ADSL NUB1 PPIP5K2 RAB22A SERPINB3 S100A4 DPH6 NAXE VAV1 HDHD2 IAH1 NDUFS6 PPP2R5A IDH2 GPRIN3 H1-1 PRDX5 FLNB TBC1D1 GTF2A1 FKBP1A RIGI MAP2K2 FGA CHMP7
ALDH2 ADA GRAP2 STK38 ABI1 CARHSP1 CD9 MYH9 NRF1 SNX2 FBP1 SPTBN2 MAU2 ERCC4 ACO1 EPX BLOC1S3 CCT6B SH3GLB2 TSPO OR4A15 MBP RPS6KA5 SCRN2 PPP2R2D
CD3D ITGA2B SULT1B1 HMMR APPL1 ARL2BP LYPLAL1 S100A6 TBC1D10C NISCH RECQL PBXIP1 PKP1 MAP1S TMLHE PIN4 DSTN AKR7L STAP1 MED20 ACTB NUDT16L1 UGP2 CRTC2 GATD1
BABAM2 RNASE2 GPD1L PDCD10 WASHC4 GPX1 MYO5A HBE1 MX2 TXNDC17 TAGLN2 PYCARD PSME1 GLOD4 PPP3CB CAPZB RNF31 MPO ACAP2 FHL1 DCK HEBP1 AP2A2 TSLIG3B MYL6
SNX15 ELANE MYO1F PIBF1 GIMAP8 GIPC3 GLRX RHOA SH3BGRL3 IKBKG NAXD CAMK1D MINDY1 NMNAT1 BAZ2B STAT4 SLC4A2 GON7 PEDS1-UBE2V1 LIMS1 NEK7 CWF19L1 CD27 ACTN1 HSD17B8
ASAH1 YWHAZ ISG20 VASP APOBEC3F HINT1 HPF1 CPM CRLF3 CLYBL CD3E IL16 VPS37B PARP12 ARHGAP27 PTPA NTPCR POLR2M NBR1 PRKAA1 OAS2 GYG1 CD4 RAB3D FLI1
GSTM1 FCHO1 DGKA LGALS9 SEPTIN9 DOCK2 MAPK3 NSF TRPV2 DSG1 S100A11 MDFIC APOBEC3H UPP1 NAAA HMGN5 EML2 DBI MAP2K6 LYZ PLEK ETFDH APOL3 PRKCQ SEPTIN1
LGALS9B PRTN3 PTK2B FGG NIPSNAP1 APBB1IP ZAP70 RAB32 PPM1A IFITM2 LAIR1 TMA7B ARHGAP1 NUBP1 CDK3 ITGB3 DENND1C STK26 TPM3 RASSF2 CYRIA SELPLG RAPGEF6 CDC42 TPI1
GABPA PSMD5 CMPK2 FKBP1C ARPC3 CORO7 ARHGAP25 GSDMD NHERF1 ACTR2 THEMIS GLG1 BCL9L NIPSNAP2 STMN2 CIB1 RNASET2 ABR COX7A2P2 RASGRP4 MYCBP2 MDP1 TPRKB ABRAXAS2 HDDC2
IFITM3 ABI3 PRCP PRKCA FBXO6 ANKRD44 GIMAP1 RMC1 GIMAP5 PPCS TPK1 TATDN1 AHCYL1 PAK1 EVI2B ETFB ARRB2 LPP LAIR2 PFKL DPP4 CTSS PDCD4 KCTD12 TWF2
LIMD1 CSK EPHX2 BROX RSU1 ANP32E GUK1 CRKL SAMHD1 DCPS HCLS1 CDK5 PECR EIPR1 CD247 CRYL1 CGGBP1 CAVIN2 TCEA3 DEF6 GRK6 FKBP15 MPI AP1S2 FYTTD1
NUDT3 RPA3 ANXA6 AGO1 APRT ANP32B ZNF777 RPS6KA3 RP2 PGM2 ARHGAP4 NMI SIPA1 ALDH9A1 KIF1A PTMS KRT6A MSRA ITGA4 LIMA1 AIDA PTPN18 NADSYN1 GRHPR UBA7
GIMAP4 HMGB3 AAMDC ATP13A3 HEXB PPBP GINS1 SFN OTUB1 ANP32A EGLN1 PSMB10 HIP1R BANF1 NR2C2 UBA3 MAPKAPK2 DOK2 AKT1 TRADD CUTA SBSN RNASEH2C COPS7B MOB2
ACTG1 SEPTIN6 NUDT2 UBE2L6 LBH RAB24 TLN1 PECAM1 WDR44 PIP4K2A BLVRB GMIP ZMYM2 BDH2 IST1 AKR7A2 SPATA13 LGALS9C SIRAL1 ARHGEF7 SH3BP1 TPMT CD28 LRCH4 GNAI2
H1-2 WDR1 COQ6 OAS3 GNAI1 TBCC ORAI1 CLTB CFDP1 F13A1 RAC1 PEDS1 SDCBP ALDOC CASP6 DIAPH3 ISCA2 DNAJB2 RAC2 RABGAP1L ATXN3 CZIB SLC44A2 CAPNS1 PLIN3
PTER LSM4 PLCL2 CBR1 DNAH8 LPXN TSTD1 MCU DBNL GYS1 S100B ACTBL2 PSD4 GGPS1 GMPR2 RPS6KA1 FLOT2 SEPHS1 AKNA SNX6 DFFA RTCA WAS HCFC1 PARP14
NDUFS4 FAM107B EEFSEC LDHB PRXL2B RO60 DIAPH1 PARVB PARVG APOBEC3B RRN3P2 DOCK9 COQ7 PGGHG TMSB10 RETREG1 RPA2 MAF1 S100A10 BIN1 NIPSNAP3A N4BP1 APP GNAT1 RASGRP2
ANXA11 DERPC CCS BCKDHB KRT6B SSB CARD11 MYO9B MIEN1 EHBP1L1 GSR PSMB8 AK3 MRE11 NIT1 TRAT1 SIRPG DNPH1 TBXAS1 CRYZL1 ZZEF1 THEM4 TOM1 HMGCL ASAP1
GRAPL NLRP1 PGM1 UNC119B WDFY1 NFYA TALDO1 EPPK1 GALT PRPSAP1 HSDL2 PSMB9 PDLIM1 LGALS1 AHCYL2 ERAP1 DDX19B GPSM3 ACADS TREX1 PLCL1 CNPY4 WDR91 BPNT1 APOL2
STX17 ATP2A3 ACYP2 MCTS1 CAPZA2 BABAM1 CNOT7 COMMD9 APIP NUDCD2 PCIF1 CCDC88B IGF2BP3 VAMP3 NGLY1 SPACDR GP1BB ENSA CLIC1 SSBP2 IRAG2 SRP14 CASP4 JADE2 ZNF512
SH2D1A TIPE2 CCDC158 NCOR2 ZYX MAX FBXO22 LGALS3BP GIT2 MAST3 SBF1 PTGR2 STK39 CHMP1B SLC25A24 MTHFSD GLIPR2 KLC4 AKAP13 H1-10 EIF4EBP2 NFKBIB HMCES HIKESHI PRRC1
AGAP2 RRN3 GPX4 EIF4A2 CHKB NAGK BCL10 SHC1 STK10 PPP3R1 HVCN1 KRT6C APOBR LSM3 SIRPB1 DCXR ETS1 WASF2 EML4 MSH3 APOL1 GSTM2 RFLNB NAPRT TBC1D2B
MX1 PGK1 CAPN1 CAMK4 SELL THUMPD1 FAM114A2 MARCKSL1 HBD CYTH1 GSTM5 LANCL1 RNF213 DGKZ CASP3 CYRIB HSD17B11 MAN2C1 IPCEF1 DTX3L COX5B PHKA2 PTPRA UBE2V2 FNBP1
SASH3 MECP2 DMAC2L HAUS1 AHNAK ERI3 IRF3 UBASH3B ENGASE MOB3A ARG1 FN3KRP PAFAH1B3 HIBADH WDR76 GP1BA RABIF BLM PPM1B PANK4 CYBA NAT2 NUSAP1 CTSB ARG2
HBA2 LGALS7 ACYP1 GAA LZIC CRYZ APBB1 RAB5B RAP1B CAP1 GP9 CASP5 WASHC5 TRAPPC6B CD38 LRCH3 METTL2A ZNF276 TAB1 MAPK14 DECR1 HBA1 CMAS SKAP1 GGCT
SELENOH UBA1 PRKAR1A ECI2 GGACT S100A9 WIPF1 DNAJC8 HAGH CAMK2G GRB2 PRKCB SAE1 PARK7 PDE6D NCALD NQO2 SEPTIN7 OGA SIGIRR CIAO2A OARD1 SMARCA1 PPIL3 ISG15
PAXX DNM2 RGS10 DENND2D NIBAN2 TARS3 VPS33B PYGB RNASE3 FECH PPIA PRMT9 AP1G2 IFI35 CPPED1 S100A8 PRDX6 TSG101 MAP2K1 TMEM263 ABRAXAS1 VPS4B FAM169A ECHDC2 RPA1
APBA1 GPA33 PRUNE1 APOBEC3D WIPI2 ZNF22 VAMP8 ACTR3 ERGIC1 RASA3 SKIC3 CASP7 IMPA1 SPTAN1 TTC39C POLB SSBP3 UBE2C PPP6R1 DLGAP4 NDRG3 HK3 IDH1 PGLS ITGAL
NMT2 ADPRS PLEKHF1 PRDX2 VPS11 PDCD6IP ING1 IQGAP2 COMMD5 SLC9A6 RASA2 CMPK1 PLPBP KIF5A ISOC1 KYAT1 VPS28 NLRP7 LDLRAP1 VPS26B TUBA4A CRTC3 GBP2 ARHGAP9 CD3G
LY9 THYN1 PHPT1 TMEM63A RPRD1B COX5A OPTN EIF2D CAST RASAL3 STX7 PLCG1 TRIM21 FYB1 GOPC ADD1 LGALS7B AGTRAP NIPSNAP3B PACSIN2 SERPINB8 SH3KBP1 SP4 CSTB AKR7A3
HDGF FMNL1 DHRS1 UROS GSTK1 ZNF512B UBE2NL PKN1 ALDH6A1 KCNAB2 BCR TXNIP HERC1 H1-3 NFATC3 DRAP1 NUCKS1 VPS13C MAP4K1 MYLK UBA6 AIF1 PREP SPTBN1 ABRACL
DENND4C GALM OGFR SWAP70 CUTC PPP1R7 HERC4 ALCAM RIPOR2 LNPEP MLYCD POU2F1 SYNE3 PRKACB NAE1 CCNY SUN2 TOLLIP CALM1 UBASH3A HP1BP3 DDAH2 G6PD NLRP2 SAP30L
CCDC9 ABHD10 PSMD10 LHPP GSTO1 HEBP2 PM20D2 PCMT1 SEPTIN11 STK17B NEK9 CCR7 AAK1 ACSF3 LSM2 ARL3 BLOC1S5 RBL2 LXN RELA MICAL1 ADAM10 NFYB LEF1 NFATC2
PURA METTL2B SUB1 LASP1 HDHD3 ANKFY1 YWHAB NCF2 FCSK STAT5B VAT1 SYNE2 ANXA1 ILK FGFR1OP2 DPYD ITGA6 BPHL PHYKPL CDKN1B MTMR12 PYGO2 INPP5D CTSD LAT
NCKAP1L MYL9 SCRN1 TPM1 PPM1F SH3GLB1 NIF3L1 SYTL1 DOCK11 NAT1 ESD NDRG2 IFIT1B CAPN7 HBB KIAA1671 PIK3R1 MT-CO2 GRK5 CBL TPM4 DYNLL2 NFYC NUCB2 DNAJC13
PDLIM2 CNTRL PSTPIP1 PPP1R21 BUB1B PLEKHO2 LZTFL1 ADD3 AGPAT1 UIMC1 BRK1 F11R COMMD10 DERA UTRN CBX8 PRPSAP2 HDDC3 CALML5 EHD1 CYFIP1 NUTF2 ARHGAP15 AKAP8L ELMO2
DDX60 SOD1 BID TTC9 CAPN2 CYTIP FLNA GDI1 DAP ARHGEF18 AKR1B1 APOL4 BRD3 USP47 H1-5 FNTA NCAPD3 PUDP RBBP9 ARHGAP45 WDR37 NCK1 TNIK PLEKHA1 ARPC5
HMGB2 ADH5 MNDA CFL1 ARHGDIB COX7A2 CAPG SCML4 ABHD14B EML3 ITGAM IFIT1 FLOT1 CRIP2 TCEA2 RCSD1 GIMAP7 STK4 SERPINA1 GSDME CYLD GBP3 SPN FLYWCH2 ATM
PSME2 PACS1 HNRNPH2 DPYSL2 CNN2 PARP4 NOSIP CCM2 UBE2I TSNAX GCHFR SENP7 KIF11 PTPRCAP SNX18 CSRP1 HDGFL3 TAOK3 CHTF8 COMMD6 GALK2 CBR3 LCK SCLY ANXA5
TKFC GRK2 CD14 BAX AHSP ARPC2 CAPZA1 ROCK1 CORO1A OSTF1 LSM8 CAT PRKD2 MAPK1 ERMP1 ANKRD13A PXN WDR81 MDH1 APAF1 PRKACA LYPLA2 COTL1 RAB4B BPGM
VCL SERPINB9 ACAP1 PHF1 GBP1 HMGN2 FGD3 ARAP1 LCMT1 LTA4H ITPKB CTSG ALDH16A1 SMYD3 EVL PLCB2 DOCK8 TCF7 FOCAD TIFA VPS26C TMOD3 ALAD COQ5 LCP1
UNK DR1 DSC1 THEMIS2 IRAK4 TSN HECA SHFL TMA7 CYBB NPEPL1 SH3BGRL LRRC57 ARRB1 RHOH ARPC4 SERPINB1 SEPHS2 EPB41 NECAP1 TBC1D5 IKBKB BRCC3 INPP4A GLO1
PIK3R2 PEBP1 RAP1BL PARP10 PIK3CD FGB RGS14 H1-4 GSS SLITRK3 JAK1 FCER1G KAT8 EPN1 BIN2 POLE SIT1 ARHGEF1 PYHIN1 AMPD3 ELF1 MAP4K2 PTRHD1 RHOG MGMT
PPP3CA SERPINB6 CARD19 PRPS1 ARPC1B NOA1 PAG1 MTPN EIF4E3 GMFG EPM2AIP1 ARHGAP30 HNRNPUL1 KBTBD11 LSM7 PRKCH ACSS1 GSTM4

Gene list: PMC6330361-mmc3.xlsx-Th17 Vs Thp Down At 24h-Proteins Detected As Differentially Expressed Between Th17 And Thp And Up-Regulated In Th17 When Compared To Thp At 24H
Study: PMC6330361
